TG(22:2(13Z,16Z)/22:5(4Z,7Z,10Z,13Z,16Z)/22:5(4Z,7Z,10Z,13Z,16Z))
Homo sapiens, Harmonizome dataset HMDB Metabolites of Enzymes

Link: http://www.hmdb.ca/metabolites/HMDB54563
Set type: metabolite
Association: protein-metabolite associations by manual literature curation
Measurement: association by literature curation

Genes (34):
CETP, PLB1, LPL, APOA5, LIPC, PNLIPRP2, PNPLA4, MTTP, PNPLA3, PNLIPRP1, APOA4, LIPE, SLC27A1, MOGAT2, DGAT1, LIPF, CPT1B, APOB, MOGAT1, DGAT2, CEL, P4HB, APOA1, CPT1A, CPT2,
CD36, APOE, PNLIP, LIPA, CES1, MGLL, APOC3, MOGAT3, LIPG
